# regulation of P-type sodium:potassium-exchanging transporter activity

Organism: Mus musculus
Source: Gene Ontology annotations
Aspect: biological process
Evidence codes: ISO sequence orthology

Any process that modulates the frequency, rate or extent of sodium:potassium-exchanging ATPase activity.

Genes annotated directly (1):
- Fxyd2 (FXYD domain-containing ion transport regulator 2): involved in, ISO

Further genes annotated to more specific terms (1):
- Dnm2 (dynamin 2)

Identifier: GO:1903406
Synonyms: regulation of (Na+ + K+)-activated ATPase activity; regulation of (Na+ + K+)-ATPase activity; regulation of ATP phosphohydrolase (Na+/K+-exchanging); regulation of Na(+)/K(+)-ATPase activity; regulation of Na(+)/K(+)-exchanging ATPase activity; regulation of Na+,K+-ATPase activity
Parent terms: is a regulation of ATP-dependent activity; is a regulation of sodium ion transmembrane transporter activity
Child terms with annotated genes: negative regulation of P-type sodium:potassium-exchanging transporter activity (1); positive regulation of P-type sodium:potassium-exchanging transporter activity (1)
